# erythrokeratodermia variabilis et progressiva 2

Organism: Mus musculus
Source: Alliance of Genome Resources disease annotations
Evidence codes: IEA electronic annotation

An erythrokeratodermia variabilis that is characterized by persistent plaque-like or generalized hyperkeratosis and transient red patches of variable size, shape, and location and that has material basis in heterozygous mutation in the gene encoding connexin-30.3 (GJB4) on chromosome 1p34.

Associated genes (1):
- Gjb4 (gap junction protein, beta 4): implicated via orthology, IEA based on GJB4 (Hsa)

Identifier: DOID:0080248
Synonyms: EKVP2; GJB4-RELATED CONDITION; GJB4-RELATED DISORDERS
Parent terms: is a erythrokeratodermia variabilis; is a autosomal dominant disease
